Disease: Familial Thoracic Aortic Aneurysm 2
Species: Rattus norvegicus
Database: Rat Genome Database disease ontology annotations
Identifier: DOID:9009005
Synonyms: AAT2; FAA2
Parent terms: is a thoracic aortic aneurysm
Evidence codes: ISO sequence orthology

Genes annotated directly (2):
- Col3a1 (collagen type III alpha 1 chain): ISO from ClinVar
- Flna (filamin A): ISO from ClinVar PMID:25741868
